Organism: Danio rerio
Source: Alliance of Genome Resources disease annotations
Evidence codes: IEA electronic annotation

Associated genes (19):
- mcamb (melanoma cell adhesion molecule b): marker via orthology, IEA based on Mcam (Rno)
- si:dkey-78a14.4 (si:dkey-78a14.4): implicated via orthology, IEA based on NAT2 (Hsa)
- mcama (melanoma cell adhesion molecule a): marker via orthology, IEA based on Mcam (Rno)
- zgc:103601 (zgc:103601): implicated via orthology, IEA based on NAT2 (Hsa)
- bcl10 (BCL10 immune signaling adaptor): implicated via orthology, IEA based on BCL10 (Hsa)
- zgc:101040 (zgc:101040): implicated via orthology, IEA based on NAT2 (Hsa)
- xrcc1 (X-ray repair complementing 1): implicated via orthology, IEA based on XRCC1 (Hsa)
- htra1a (HtrA serine peptidase 1a): marker via orthology, IEA based on HTRA1 (Hsa)
- acvr1bb (activin A receptor type 1Bb): implicated via orthology, IEA based on ACVR1B (Hsa)
- wt1a (WT1 transcription factor a): implicated via orthology, IEA based on WT1 (Hsa)
- si:rp71-1f1.5 (si:rp71-1f1.5): implicated via orthology, IEA based on NAT2 (Hsa)
- si:dkey-78a14.5 (si:dkey-78a14.5): implicated via orthology, IEA based on NAT2 (Hsa)
- htra1b (HtrA serine peptidase 1b): marker via orthology, IEA based on HTRA1 (Hsa)
- ada (adenosine deaminase): marker via orthology, IEA based on ADA (Hsa)
- wt1b (WT1 transcription factor b): implicated via orthology, IEA based on WT1 (Hsa)
- gstm.2 (glutathione S-transferase mu tandem duplicate 2): implicated via orthology, IEA based on GSTM1 (Hsa)
- acvr1ba (activin A receptor type 1Ba): implicated via orthology, IEA based on ACVR1B (Hsa)
- setd2 (SET domain containing 2, histone lysine methyltransferase): implicated via orthology, IEA based on SETD2 (Hsa)
- gstm.1 (glutathione S-transferase mu, tandem duplicate 1): implicated via orthology, IEA based on GSTM1 (Hsa)

Further genes annotated to more specific terms (17):
- bap1 (BRCA1 associated deubiquitinase 1)
- chrna7a (cholinergic receptor nicotinic alpha 7 subunit)
- emx2 (empty spiracles homeobox 2)
- ezh2 (enhancer of zeste 2 polycomb repressive complex 2 subunit)
- fmr1 (fragile X messenger ribonucleoprotein 1)
- fxr2 (FMR1 autosomal homolog 2)
- il7r (interleukin 7 receptor)
- kdm6a (lysine demethylase 6A)
- kdm6al (lysine (K)-specific demethylase 6A, like)
- mir200b (microRNA 200b)
- mlh1 (mutL homolog 1, colon cancer, nonpolyposis type 2 (E. coli))
- ncoa2 (nuclear receptor coactivator 2)
- nf2a (NF2, moesin-ezrin-radixin like (MERLIN) tumor suppressor a)
- nf2b (NF2, moesin-ezrin-radixin like (MERLIN) tumor suppressor b)
- slc7a5 (solute carrier family 7 member 5)
- smo (smoothened, frizzled class receptor)
- traf7 (TNF receptor-associated factor 7)

Disease: malignant mesothelioma
A cell type cancer that has material basis in mesothelial tissue that develops from the thin layer of tissue that covers many of the internal organs. Exposure to airborne asbestos particles increases one's risk of developing malignant mesothelioma.
Identifier: DOID:1790
Synonyms: advanced malignant mesothelioma; asbestos-related malignant mesothelioma; diffuse malignant mesothelioma; malignant tumor of mesothelium; MESOM; somatic mesothelioma
Parent terms: is a squamous cell carcinoma; is a Mesothelioma; is a Lung Neoplasms
Child terms with annotated genes: peritoneal mesothelioma (1); malignant pleural mesothelioma (17)
